Organism: Homo sapiens
Source: Harmonizome dataset HMDB Metabolites of Enzymes
Set type: metabolite
Association: protein-metabolite associations by manual literature curation
Measurement: association by literature curation

Genes (77):
- ABCB4 (ATP binding cassette subfamily B member 4)
- APOA5 (apolipoprotein A5)
- ARFGAP1 (ARF GTPase activating protein 1)
- ATP10A (ATPase phospholipid transporting 10A (putative))
- ATP10B (ATPase phospholipid transporting 10B (putative))
- ATP10D (ATPase phospholipid transporting 10D (putative))
- ATP11A (ATPase phospholipid transporting 11A)
- ATP11B (ATPase phospholipid transporting 11B (putative))
- ATP11C (ATPase phospholipid transporting 11C (ATP11C blood group))
- ATP8A1 (ATPase phospholipid transporting 8A1)
- ATP8A2 (ATPase phospholipid transporting 8A2)
- ATP8B1 (ATPase phospholipid transporting 8B1)
- ATP8B2 (ATPase phospholipid transporting 8B2)
- ATP8B3 (ATPase phospholipid transporting 8B3)
- ATP8B4 (ATPase phospholipid transporting 8B4 (putative))
- ATP9A (ATPase phospholipid transporting 9A)
- BDH1 (3-hydroxybutyrate dehydrogenase 1)
- CEPT1 (choline/ethanolamine phosphotransferase 1)
- CHKA (choline kinase alpha)
- CHPT1 (choline phosphotransferase 1)
- CLC (Charcot-Leyden crystal galectin)
- LCAT (lecithin-cholesterol acyltransferase)
- LPCAT1 (lysophosphatidylcholine acyltransferase 1)
- LPCAT2 (lysophosphatidylcholine acyltransferase 2)
- LPCAT3 (lysophosphatidylcholine acyltransferase 3)
- LRAT (lecithin retinol acyltransferase)
- LYPLA1 (lysophospholipase 1)
- LYPLA2 (lysophospholipase 2)
- MOGAT2 (monoacylglycerol O-acyltransferase 2)
- PCTP (phosphatidylcholine transfer protein)
- PCYT1A (phosphate cytidylyltransferase 1A, choline)
- PCYT1B (phosphate cytidylyltransferase 1B, choline)
- PEBP1 (phosphatidylethanolamine binding protein 1)
- PEBP4 (phosphatidylethanolamine binding protein 4)
- PEMT (phosphatidylethanolamine N-methyltransferase)
- PITPNA (phosphatidylinositol transfer protein alpha)
- PITPNB (phosphatidylinositol transfer protein beta)
- PITPNM1 (phosphatidylinositol transfer protein membrane associated 1)
- PITPNM2 (phosphatidylinositol transfer protein membrane associated 2)
- PITPNM3 (PITPNM family member 3)
- PLA2G10 (phospholipase A2 group X)
- PLA2G12A (phospholipase A2 group XIIA)
- PLA2G12B (phospholipase A2 group XIIB)
- PLA2G15 (phospholipase A2 group XV)
- PLA2G1B (phospholipase A2 group IB)
- PLA2G2A (phospholipase A2 group IIA)
- PLA2G2C (phospholipase A2 group IIC)
- PLA2G2D (phospholipase A2 group IID)
- PLA2G2E (phospholipase A2 group IIE)
- PLA2G2F (phospholipase A2 group IIF)
- PLA2G3 (phospholipase A2 group III)
- PLA2G4A (phospholipase A2 group IVA)
- PLA2G4B (phospholipase A2 group IVB)
- PLA2G4C (phospholipase A2 group IVC)
- PLA2G4D (phospholipase A2 group IVD)
- PLA2G4E (phospholipase A2 group IVE)
- PLA2G4F (phospholipase A2 group IVF)
- PLA2G5 (phospholipase A2 group V)
- PLA2G6 (phospholipase A2 group VI)
- PLB1 (phospholipase B1)
- PLCD3 (phospholipase C delta 3)
- PLD1 (phospholipase D1)
- PLD2 (phospholipase D2)
- PLD3 (phospholipase D family member 3)
- PLD4 (phospholipase D family member 4)
- PLD6 (phospholipase D family member 6)
- PLSCR1 (phospholipid scramblase 1)
- PLSCR2 (phospholipid scramblase 2)
- PLSCR3 (phospholipid scramblase 3)
- PLSCR4 (phospholipid scramblase 4)
- PLSCR5 (phospholipid scramblase family member 5)
- PLTP (phospholipid transfer protein)
- PNPLA6 (patatin like domain 6, lysophospholipase)
- PTDSS1 (phosphatidylserine synthase 1)
- SCGB1A1 (secretoglobin family 1A member 1)
- SGMS1 (sphingomyelin synthase 1)
- SGMS2 (sphingomyelin synthase 2)

Gene list: PC(18:4(6Z,9Z,12Z,15Z)/20:4(8Z,11Z,14Z,17Z))
Link: http://www.hmdb.ca/metabolites/HMDB08247
